GO term: laminin-511 trimer
Species: Macaca mulatta
Database: Gene Ontology annotations
Description: A laminin complex composed of alpha5, beta1 and gamma1 polypeptide chains.
Identifier: GO:0043259
Synonyms: laminin-10 complex; laminin-511 complex
Parent terms: is a laminin trimer
Aspect: cellular component
Evidence codes: IEA electronic annotation

Genes annotated directly (2):
- LAMB1 (laminin subunit beta 1): part of, IEA
- LAMC1 (laminin subunit gamma 1): part of, IEA
